regulation of cell projection assembly
Danio rerio, Gene Ontology annotations

Any process that modulates the rate, frequency, or extent of cell projection assembly.

Identifier: GO:0060491
Parent terms: is a regulation of cell projection organization; is a regulation of cellular component biogenesis
Regulates: regulates cell projection assembly
Child terms with annotated genes: regulation of plasma membrane bounded cell projection assembly (44)
Aspect: biological process
Evidence codes: IMP mutant phenotype

Genes annotated directly (1):
- mapkap1 (MAPK associated protein 1): acts upstream of or within, IMP PMID:25710382

Further genes annotated to more specific terms (44):
- grk5l (G protein-coupled receptor kinase 5 like)
- entr1 (endosome associated trafficking regulator 1)
- eps8l1b (EPS8 signaling adaptor L1b)
- abcc4 (ATP binding cassette subfamily C member 4 (PEL blood group))
- rabl3 (RAB, member of RAS oncogene family-like 3)
- rab11fip3 (RAB11 family interacting protein 3 (class II))
- cdc42ep4b (CDC42 effector protein 4b)
- odf2a (outer dense fiber of sperm tails 2a)
- dock11 (dedicator of cytokinesis 11)
- cep290 (centrosomal protein 290)
- inpp5e (inositol polyphosphate-5-phosphatase E)
- arhgap24 (Rho GTPase activating protein 24)
- palm1a (paralemmin 1a)
- ift74 (intraflagellar transport 74)
- brk1 (BRICK1 subunit of SCAR/WAVE actin nucleating complex)
- cdc42ep1b (CDC42 effector protein 1b)
- bicd2b (BICD cargo adaptor 2b)
- tmem216 (transmembrane protein 216)
- ppp1r35 (protein phosphatase 1, regulatory subunit 35)
- si:ch211-247j9.1 (si:ch211-247j9.1)
- ripor2 (RHO family interacting cell polarization regulator 2)
- cntrob (centrobin, centriole duplication and spindle assembly protein)
- abitram (actin binding transcription modulator)
- odf2b (outer dense fiber of sperm tails 2b)
- twf2b (twinfilin actin-binding protein 2b)
- eps8l3b (EPS8 signaling adaptor L3b)
- syne1a (spectrin repeat containing, nuclear envelope 1a)
- eps8l3a (EPS8 signaling adaptor L3a)
- cdc42ep5 (CDC42 effector protein 5)
- ezrb (ezrin b)
- nrp1a (neuropilin 1a)
- tapt1a (transmembrane anterior posterior transformation 1a)
- tapt1b (transmembrane anterior posterior transformation 1b)
- selenow2b (selenoprotein W, 2b)
- man1a2 (mannosidase, alpha, class 1A, member 2)
- mcm2 (minichromosome maintenance complex component 2)
- tulp1b (TUB like protein 1b)
- cisha (cytokine inducible SH2 containing protein a)
- sh3yl1 (SH3 and SYLF domain containing 1)
- zmynd10 (zinc finger, MYND-type containing 10)
- atp6ap1b (ATPase H+ transporting accessory protein 1b)
- usp8 (ubiquitin specific peptidase 8)
- tulp1a (TUB like protein 1a)
- palm1b (paralemmin 1b)
